TTYH1
Homo sapiens, Harmonizome dataset Pathway Commons Protein-Protein Interactions

tweety family member 1. This gene encodes a member of the tweety family of proteins. Members of this family function as chloride anion channels. The encoded protein functions as a calcium(2+)-independent, volume-sensitive large conductance chloride(-) channel. Three transcript variants encoding distinct isoforms have been identified for this gene. [provided by RefSeq, Jan 2011] (NCBI Entrez Gene Database, 57348)

Link: http://www.ncbi.nlm.nih.gov/gene/57348
Set type: interacting protein
Association: protein-protein associations from low-throughput or high-throughput protein-protein interaction data
Measurement: association by data aggregation

Genes (1):
- UBC (ubiquitin C)
